autocrine signaling (GO:0035425)
Homo sapiens, miEAA, GO Annotations indirect mature

microRNAs (53):
hsa-miR-105-5p, hsa-miR-1204, hsa-miR-1224-3p, hsa-miR-1252-5p, hsa-miR-125a-3p, hsa-miR-132-5p, hsa-miR-1324, hsa-miR-150-5p, hsa-miR-1537-3p, hsa-miR-186-3p, hsa-miR-192-5p, hsa-miR-196a-5p, hsa-miR-204-5p, hsa-miR-215-5p, hsa-miR-224-3p, hsa-miR-2681-3p, hsa-miR-27b-3p, hsa-miR-296-3p, hsa-miR-31-5p, hsa-miR-3123, hsa-miR-335-5p, hsa-miR-3688-3p, hsa-miR-372-5p, hsa-miR-378a-5p, hsa-miR-3934-5p,
hsa-miR-4252, hsa-miR-4292, hsa-miR-4308, hsa-miR-4476, hsa-miR-4517, hsa-miR-4679, hsa-miR-4701-5p, hsa-miR-490-5p, hsa-miR-5093, hsa-miR-522-3p, hsa-miR-556-5p, hsa-miR-5683, hsa-miR-588, hsa-miR-605-5p, hsa-miR-6124, hsa-miR-640, hsa-miR-651-3p, hsa-miR-651-5p, hsa-miR-6778-3p, hsa-miR-6790-3p, hsa-miR-6791-5p, hsa-miR-6807-5p, hsa-miR-6821-3p, hsa-miR-6876-5p, hsa-miR-7109-3p,
hsa-miR-7152-3p, hsa-miR-764, hsa-miR-7853-5p
